# Liver - Cholangiocytes (cell type enriched in tissue)

Organism: Homo sapiens
Source: Human Protein Atlas

Genes (57):
ALKAL1 ALKAL2 AP1M2 BICDL2 BSPRY C1orf116 C1QL1 C3orf52 C6orf132 CA9 CAPN6 CHST4 CLDN10 CLDN4 CLIC6 EHF ELOVL7 EPCAM EPS8L1 ESRP1 ETV4 FA2H FAM3B FXYD2 GGT6
GOLGA7B GPRIN2 GRAMD1B GRHL2 INAVA ITGB8 KRT19 KRT7 KRT80 LAMC2 LIPH MACC1 PAQR5 PLPP2 POF1B PRSS22 RAB25 RASAL1 SEC14L6 SEMA3E SFRP5 SLC5A1 SOX9 SPINT1 SYT13
TACSTD2 TMC4 TMEM125 TMPRSS3 TRPV6 USH1C VSIG2
